GATAD2B (GATA zinc finger domain containing 2B)
Homo sapiens, ChEA3 tissue library, lymphatic

Content: genes co-expressed with the factor in samples of this tissue

Co-expressed genes (300):
ZHX2, DNAJC19P5, HLA-U, PRDM2, B4GALT1, REL, PRRC2C, KMT2A, SETD2, ATP5MFP6, KAT6A, HIVEP1, BACH2, AC074338.4, RP11-392O18.2, FBXL20, RFX7, PPTC7, IGKV1-6, SIN3A, PHACTR2P1, NECTIN4-AS1, LY9, TRAJ32, EZR,
ZNF398, BRAF, TRBV24-1, CCNI, PATL1, CYP2F2P, PLAGL2, TRAJ35, IGLJ3, CTD-2010I16.1, RP11-14I17.1, TAB2, BAZ1A, ARID5B, IGKV3D-7, VN1R83P, PKNOX1, HMGN1P2, ATXN7L1, SPEN, CTD-2017C7.3, IGKJ4, DSC1, SP1, RNF38,
AC010733.5, ATXN7, SETD5, HIVEP2, TRAV38-2DV8, RP1-128O3.5, USP24, RNMT, SEC24B, CD44, POGZ, GOLGA5P1, GNA13, PRDM4, C12orf42, TRAJ27, KDM3A, IGLV2-28, RP11-113K21.1, FOXP1, OTUD4, MTRNR2L6, HK2, CCR7, SMAD3,
AC131263.1, PHF3, SESN3, CSNK2A2, TRAV12-1, SIPA1L1, IGKV3-20, TPM3P7, RP11-537I16.2, DCAKD, TP53BP2, EP300, SCAF4, ELK4, TET2, MED13, CD55, MTRNR2L10, IGHJ3, AFTPH, RPLP2, WHAMM, TICAM1, SERTAD2, IGHV6-1,
AC004824.1, AC004824.2, MTRNR2L11, AC005086.2, TRPV3, MAPK1IP1L, IGKJ3, CCDC174, ELF1, FGF9, UBE2R2, JARID2, TRAV39, ETV6, IGHV2-26, PIAS1, NCOA6, CXCL5, CTD-2339M3.1, IGLV5-37, BCORL1, KANSL1, OR7A5, PROSER3, ASH1L,
TRAV8-1, EREG, AKAP11, PUS10, RPL36AP33, AL691477.1, IL1RN, PHF12, ETV3, NUP153, KMT2E, RP11-162G10.1, TPT1P10, MXI1, ZNF775, FNBP1, PPP1R10, ZSWIM6, SNX27, AP000936.1, IGKV1OR2-11, IGKV1OR2-9, RP11-603J24.9, AL022345.7, TRAJ46,
RP11-1113L8.6, MRPL53P1, IGLV2-5, WDR44, NIPBL, NDE1, KLF3, CNOT1, RP11-635N19.2, ZNF571, ANGPTL7, QRSL1P3, RP11-10L12.1, ZNF506, UBE2V1P1, ZEB1, ZCCHC2, RSBN1, BRD10, CDC42SE2, BRPF3, ATXN2, AC090154.1, MTRNR2L2, RPS16P5,
H2AZP4, ERC1, SERPINB2, TRAJ25, RP11-349G13.1, ZNF609, BTBD18, ZNF134, RP11-677N16.1, AMD1P3, KCNRG, AC024060.1, BPTF, RP11-17P16.2, CXorf65, AP000580.1, OR7E26P, RPS27P16, CHD2, TRAJ2, GAB2, SPATA32, FAM117B, PHC3, RAB21,
WAPL, EIF3EP2, AIG1P1, IGBP1P1, KLF7, TCP11L2, IGKV7-3, NEFM, CTD-2547L16.3, CDC73, OXSR1, USF3, MTCO3P23, RP11-288K12.1, AGO1, MARF1, RAD51AP1P1, LA16C-431H6.6, NCOA1, CH17-224D4.2, CCNT1, P2RY10, RPL23AP55, RP11-397P13.6, KDM3B,
TRBV18, IGHV5-78, CTA-331F8.1, ABLIM1, SLC12A6, IL1B, PABPC1, KMT2C, ZBTB25, RP11-173A6.2, TMEM131, AL590762.10, NPM1P26, FCF1P7, SMCR8, SERPINB9, RP1-261D10.1, WNK1, YBX1P8, RP11-62J1.3, IGLV9-49, CBL, RPL35P3, DCLK3, CHRAC1,
PHLPP2, PHF20, KCNJ9, RP11-330M2.3, AC069542.1, PLET1, KDM6B, CCL28, DDX18, SRRM1, POLHP1, CDK12, ZNF8, RP11-299J3.6, RPS15AP16, ZMYND19P1, RPL21P136, MIMS1, AC079199.2, SLAIN2, OLA1P3, KLHL8, WAC, RP11-382D8.3, IGHVII-23-1,
KLK1, MTND5P25, ZNF165, RAB30, TRBV7-5, SCAF8, NFAT5, TRAV29DV5, ZDHHC2, AC008759.1, TNFSF15, NDUFB4P3, RP11-330L19.2, CDR2, CLLU1, ZNF264, RPL7P17, RP4-612B18.3, UBN2, SMR3B, AP001052.1, NR4A2, RP11-347J14.4, RP11-820K3.4, AC073476.1
